GO term: purine ribonucleotide biosynthetic process
Species: Candidozyma auris
Database: Gene Ontology annotations
Description: The chemical reactions and pathways resulting in the formation of a purine ribonucleotide, a compound consisting of ribonucleoside (a purine base linked to a ribose sugar) esterified with a phosphate group at either the 3' or 5'-hydroxyl group of the sugar.
Identifier: GO:0009152
Synonyms: purine ribonucleotide anabolism; purine ribonucleotide biosynthesis; purine ribonucleotide formation; purine ribonucleotide synthesis
Parent terms: is a purine nucleotide biosynthetic process; is a purine ribonucleotide metabolic process; is a ribonucleotide biosynthetic process
Child terms with annotated genes: AMP biosynthetic process (3); GMP biosynthetic process (1); GTP biosynthetic process (4); IMP biosynthetic process (10); ATP biosynthetic process (13); purine ribonucleotide salvage (2)
Aspect: biological process
Evidence codes: IEA electronic annotation

Genes annotated directly (3):
- CJI97_000801: acts upstream of or within, IEA
- B9J08_000800: acts upstream of or within, IEA
- B9J08_002994: acts upstream of or within, IEA

Further genes annotated to more specific terms (30):
- B9J08_000816
- B9J08_001606
- B9J08_001850
- B9J08_001975
- B9J08_003508
- B9J08_003664
- B9J08_003860
- B9J08_003951
- B9J08_004225
- B9J08_004289
- CJI97_000027
- CJI97_000818
- CJI97_000827
- CJI97_000834
- CJI97_001356
- CJI97_001704
- CJI97_002160
- CJI97_002826
- CJI97_002911
- CJI97_003210
- CJI97_003218
- CJI97_003582
- CJI97_003739
- CJI97_003821
- CJI97_004018
- CJI97_004071
- CJI97_004329
- CJI97_004351
- CJI97_005432
- CJI97_005609
